# KIF5B

Organism: Homo sapiens
Source: Enrichr library BioPlex 2017
Set type: proteins that physically interact with the named protein or belong to its complex
Resource: http://bioplex.hms.harvard.edu/

Genes (14):
- AZIN1 (antizyme inhibitor 1)
- COG6 (component of oligomeric golgi complex 6)
- DTNBP1 (dystrobrevin binding protein 1)
- EXOC1 (exocyst complex component 1)
- HOMER1 (homer scaffold protein 1)
- KLC1 (kinesin light chain 1)
- KPTN (kaptin, actin binding protein)
- MAP7D2 (MAP7 domain containing 2)
- MYCL (MYCL proto-oncogene, bHLH transcription factor)
- NUP43 (nucleoporin 43)
- SGF29 (SAGA complex associated factor 29)
- SYNE4 (spectrin repeat containing nuclear envelope family member 4)
- TRAK2 (trafficking kinesin protein 2)
- TRIP6 (thyroid hormone receptor interactor 6)
